Organism: Xenopus laevis
Source: Gene Ontology annotations
Aspect: molecular function
Evidence codes: IEA electronic annotation

Genes annotated directly: enables, IEA (5):
ackr3.L ackr3.S ramp1.L ramp1.S ramp3.L

GO term: coreceptor activity
Combining with an extracellular or intracellular messenger, and in cooperation with a nearby primary receptor, initiating a change in cell activity.
Identifier: GO:0015026
Parent terms: is a signaling receptor activity
